Organism: Canis lupus familiaris
Source: Gene Ontology annotations
Aspect: biological process
Evidence codes: IEA electronic annotation

Genes annotated directly (2):
- LMBR1L (limb development membrane protein 1 like): involved in, IEA
- FASLG (Fas ligand): involved in, IEA

Further genes annotated to more specific terms (3):
GLI3, FAS, SIVA1

GO term: T cell apoptotic process
Any apoptotic process in a T cell, a type of lymphocyte whose defining characteristic is the expression of a T cell receptor complex.
Identifier: GO:0070231
Synonyms: programmed cell death of T cells by apoptosis; T lymphocyte apoptosis; T-cell apoptosis; T-lymphocyte apoptosis
Parent terms: is a lymphocyte apoptotic process
Child terms with annotated genes: activation-induced cell death of T cells (2); thymocyte apoptotic process (1)
